Factor: SOX8 (SRY-box transcription factor 8)
Organism: Homo sapiens
Source: GTRD 20.06 (part 6 of 6)
Method: at least one ChIP-seq meta-cluster of the factor in the promoter, -1000 to +100 bp from the transcription start site

Bound genes, continued:
RRP15 RRP7BP RRS1 RRS1-DT RSAD1 RSBN1 RSBN1L RSC1A1 RSKR RSL1D1 RSL24D1 RSPH1 RSPH1-DT RSPH10B RSPH3 RSPO2 RSPRY1 RSRC1 RSRC2 RSRP1 RSU1 RTCA RTEL1 RTEL1-TNFRSF6B RTF1
RTF2 RTKN RTKN2 RTL10 RTL6 RTL8A RTL9 RTN1 RTN2 RTN3 RTN4 RTN4IP1 RTN4R RTN4RL1 RTRAF RTTN RUBCN RUBCNL RUFY1 RUFY1-AS1 RUFY2 RUFY3 RUFY4 RUNDC3A RUNDC3B
RUNX1T1 RUSC1 RUSC1-AS1 RUSF1 RUSF1-DT RUVBL1 RWDD1 RWDD3 RWDD3-DT RWDD4 RXFP3 RXRG RXYLT1 RYK RYR2 RYR3 S100A1 S100A10 S100A11 S100A13 S100A2 S100A5 S100B S100P S100PBP
S100Z S1PR1 S1PR2 S1PR3 SAA1 SAAL1 SAC3D1 SACK1E SACM1L SACS SAE1 SAFB SAG SAGE1 SALL4 SALL4P3 SALRNA2 SAMD10 SAMD12 SAMD13 SAMD15 SAMD4A SAMD4B SAMD5 SAMD8
SAMHD1 SAMMSON SAMTOR SANBR SAP130 SAP18 SAP30 SAP30BP SAPCD1 SAPCD2 SAPCD2P2 SAR1A SARAF SARM1 SARNP SARS1 SARS2 SART3 SASH1 SASS6 SATB1 SATB2 SAV1 SAXO2 SAXO3
SAXO6 SAYSD1 SBDSP1 SBF1P2 SBF2 SBF2-AS1 SBK2 SBNO1 SBNO1-AS1 SBSN SC5D SCAANT1 SCAF11 SCAF4 SCAF8 SCAI SCAMP1 SCAMP1-AS1 SCAMP3 SCAMP5 SCAND1 SCAP SCAPER SCARA5 SCARNA16
SCARNA17 SCARNA2 SCARNA20 SCDAL SCFD1 SCFD2 SCG5 SCHIP1 SCIN SCIRT SCLT1 SCLY SCMH1 SCMH1-DT SCN1A SCN2A SCN2B SCN3B SCN4A SCN4B SCN7A SCN8A SCNN1B SCP2 SCRN2
SCRN3 SCTR SCTR-AS1 SCUBE1 SCUBE2 SCYL1 SCYL2P1 SCYL3 SDAD1 SDAD1-AS1 SDAD1P1 SDC1 SDC2 SDC3 SDC4 SDCBP SDCBP2 SDCCAG8 SDF2 SDF2L1 SDHA SDHAF2 SDHAP1 SDHAP2 SDHAP3
SDHAP4 SDHB SDHC SDHD SEC11A SEC13 SEC14L1 SEC14L2 SEC14L6 SEC16A SEC22A SEC22B SEC22C SEC23A SEC23B SEC24A SEC24B-AS1 SEC24C SEC24D SEC31A SEC31B SEC61B SEC61G SEC61G-DT SEC62
SEC63 SECISBP2 SEH1L SEL1L SEL1L3 SELENOF SELENOH SELENOK SELENOM SELENOOLP SELENOT SELENOTP2 SELENOV SEM1 SEMA3A SEMA3C SEMA3D SEMA3E SEMA4A SEMA4B SEMA4C SEMA5A SEMA6A SEMA6C SEMA7A
SEMG1 SENP2 SENP3 SENP5 SENP6 SENP8 SEPHS1 SEPSECS SEPTIN1 SEPTIN11 SEPTIN2 SEPTIN4 SEPTIN4-AS1 SEPTIN5 SEPTIN6 SEPTIN7 SEPTIN7-DT SEPTIN7P1 SEPTIN7P9 SEPTIN9 SERAC1 SERBP1 SERGEF SERINC2 SERINC5
SERP1 SERPINA13P SERPINB12 SERPINB8 SERPIND1 SERPINE1 SERPINE2 SERPING1 SERPINI1 SERTAD1 SERTAD3 SERTAD3-AS1 SERTAD4 SESN1 SESN2 SESTD1 SETBP1 SETBP1-DT SETD1A SETD1B SETD3 SETD4 SETD5 SETD6 SETD9
SETDB1 SETDB2 SETMAR SEZ6 SEZ6L SEZ6L2 SF1 SF3A1 SF3A2P1 SF3A3 SF3B1 SF3B4 SF3B4P1 SF3B5 SF3B6 SFI1 SFMBT2 SFPQ SFR1 SFRP1 SFSWAP SFT2D1 SFT2D3 SFTA1P SFTPD
SFXN2 SFXN3 SFXN4 SFXN5 SGCA SGCB SGCG SGF29 SGIP1 SGK1 SGK3 SGMS1 SGMS2 SGO1 SGO2 SGPL1 SGPP1 SGSH SGSM2 SGSM3 SGTB SH2B1 SH2B2 SH2D1A SH2D3C
SH2D4A SH2D5 SH2D6 SH3BGR SH3BGRL SH3BGRL2 SH3BP1 SH3BP2 SH3BP4 SH3BP5-AS1 SH3D19 SH3GLB1 SH3RF1 SH3RF2 SH3TC1 SH3TC2 SH3TC2-DT SH3YL1 SHANK1 SHANK2 SHB SHC1 SHC2 SHC4 SHD
SHE SHF SHISA4 SHISA7 SHISA8 SHLD1 SHLD3 SHMT1 SHMT2 SHOC1 SHOX2 SHPK SHPRH SHQ1 SHROOM2 SHROOM3 SIAE SIAH1 SIGIRR SIGLEC12 SIGLEC7 SIGLECL1 SIK2 SIKE1 SIL1
SIM1 SIMC1 SIN3A SIN3B SINHCAF SIPA1L1 SIPA1L3 SIRAL1 SIRAL2 SIRLNT SIRPB1 SIRPB3P SIRT2 SIRT4 SIRT6 SIX1 SIX2 SIX5 SKA1 SKA2 SKA3 SKAP1 SKAP1-AS2 SKAP2 SKI
SKIC2 SKIC3 SKIC8 SKIL SKP1 SKP1P5 SKP2 SLA SLAIN1 SLAIN2 SLAMF9 SLC10A3 SLC10A7 SLC11A1 SLC11A2 SLC12A2 SLC12A2-DT SLC12A4 SLC12A5 SLC12A5-AS1 SLC12A6 SLC12A7 SLC12A9 SLC13A3 SLC13A4
SLC15A3 SLC15A4 SLC16A1 SLC16A10 SLC16A12 SLC16A3 SLC16A7 SLC16A8 SLC17A4 SLC17A6 SLC17A6-DT SLC17A7 SLC17A8 SLC17A9 SLC18A1 SLC18B1 SLC19A1 SLC19A2 SLC19A3 SLC19A4P SLC1A2 SLC1A3 SLC1A4 SLC1A5 SLC1A6
SLC20A1 SLC20A2 SLC22A10 SLC22A13 SLC22A14 SLC22A15 SLC22A2 SLC22A4 SLC22A5 SLC22A7 SLC22A8 SLC23A2 SLC24A1 SLC24A3-AS1 SLC24A4 SLC25A1 SLC25A12 SLC25A13 SLC25A15 SLC25A17 SLC25A18 SLC25A19 SLC25A22 SLC25A23 SLC25A24
SLC25A25 SLC25A26 SLC25A28 SLC25A30 SLC25A32 SLC25A36 SLC25A37 SLC25A4 SLC25A40 SLC25A42 SLC25A44 SLC25A45 SLC25A46 SLC25A51 SLC25A51P4 SLC25A53 SLC25A5P5 SLC26A11 SLC26A2 SLC26A3 SLC26A4 SLC26A5 SLC26A6 SLC26A7 SLC27A4
SLC28A2-AS1 SLC29A3 SLC29A4 SLC2A1 SLC2A1-DT SLC2A10 SLC2A11 SLC2A12 SLC2A14 SLC2A2 SLC2A3 SLC2A4RG SLC2A5 SLC2A8 SLC2A9 SLC30A1 SLC30A4 SLC30A6 SLC30A6-DT SLC30A7 SLC30A9 SLC31A1 SLC33A1 SLC34A1 SLC35A1
SLC35A3 SLC35A5 SLC35B1 SLC35B2 SLC35B3 SLC35B4 SLC35D1 SLC35D2 SLC35D3 SLC35D4 SLC35E1 SLC35E2B SLC35E3 SLC35E4 SLC35F5 SLC35G2 SLC35H1 SLC36A3 SLC37A1 SLC37A3 SLC37A4 SLC38A1 SLC38A10 SLC38A11 SLC38A2
SLC38A2-AS1 SLC38A4 SLC38A4-AS1 SLC38A6 SLC38A9 SLC39A10 SLC39A14 SLC39A3 SLC39A4 SLC39A6 SLC39A7 SLC39A8 SLC39A9 SLC3A2 SLC40A1 SLC41A2 SLC41A3 SLC41A3-AS1 SLC43A1 SLC43A3 SLC44A1 SLC44A2 SLC44A3 SLC44A3-AS1 SLC46A1
SLC46A2 SLC46A3 SLC48A1 SLC49A4 SLC4A1 SLC4A11 SLC4A1AP SLC4A2 SLC4A3 SLC4A5 SLC4A7 SLC4A8 SLC50A1 SLC52A1 SLC52A2 SLC5A1 SLC5A11 SLC5A4 SLC5A6 SLC5A9 SLC60A1 SLC60A2-DT SLC61A1 SLC66A1 SLC66A2P2
SLC67A1-AS SLC67A2 SLC6A1 SLC6A11 SLC6A15 SLC6A16 SLC6A17-AS1 SLC6A19 SLC6A3 SLC6A4 SLC6A6 SLC6A8 SLC71A1 SLC71A3P SLC75A1 SLC7A1 SLC7A11-AS1 SLC7A2-IT1 SLC7A5 SLC7A6 SLC7A6OS SLC7A7 SLC7A8 SLC7A9 SLC8A1
SLC8A3 SLC8B1 SLC9A1 SLC9A2 SLC9A5 SLC9A6 SLC9A8 SLC9A9 SLC9A9-AS1 SLC9B1 SLC9B1P2 SLC9B2 SLCO2A1 SLCO2B1 SLCO4A1 SLCO4A1-AS1 SLCO5A1 SLCO5A1-AS1 SLEAR SLF1 SLF2 SLFN11 SLFN12 SLFN13 SLIRP
SLIRP-OT1 SLIT2 SLK SLMAP SLTM SLX4 SLX4IP SLX9 SMAD1 SMAD2 SMAD3 SMAD3-AS1 SMAD4 SMAD5 SMAD9 SMAGP SMAP1 SMAP2 SMARCA1 SMARCA2 SMARCA4 SMARCAD1 SMARCAD1-DT SMARCAL1 SMARCB1
SMARCC1 SMARCC2 SMARCD1 SMARCD2 SMARCD3 SMARCE1 SMASR SMC2 SMC3 SMC4 SMC4P1 SMC5 SMC6 SMCHD1 SMCO3 SMCR8 SMG1 SMG1P1 SMG1P3 SMG1P5 SMG5 SMG6 SMG7 SMG7-AS1 SMG8
SMG9 SMIM12 SMIM15 SMIM19 SMIM2-AS1 SMIM20 SMIM26 SMIM29 SMIM31 SMIM36 SMKR1 SMNDC1 SMOX SMPD1 SMS SMTN SMUG1 SMURF1 SMURF2 SMYD1 SMYD3 SMYD5 SNAI2 SNAI3-AS1 SNAP23
SNAP25 SNAP29 SNAPC1 SNAPC3 SNAPC4 SNAPC5 SNAPIN SNCA SND1 SNED1 SNHG1 SNHG11 SNHG12 SNHG15 SNHG16 SNHG17 SNHG19 SNHG20 SNHG21 SNHG25 SNHG26 SNHG29 SNHG3 SNHG31 SNHG32
SNHG33 SNHG5 SNHG7 SNHG8 SNIP1 SNN SNORA13 SNORA14B SNORA16A SNORA16B SNORA17A SNORA17B SNORA21 SNORA21B SNORA22 SNORA24 SNORA33 SNORA37 SNORA3A SNORA3B SNORA4 SNORA40B SNORA44 SNORA49 SNORA50C
SNORA52 SNORA55 SNORA57 SNORA59A SNORA61 SNORA62 SNORA63 SNORA63B SNORA63C SNORA63D SNORA64 SNORA70B SNORA70G SNORA71D SNORA72 SNORA74B SNORA75B SNORA78 SNORA7A SNORA80B SNORA80C SNORA80D SNORA84 SNORC SNORD100
SNORD101 SNORD104 SNORD113-3 SNORD114-21 SNORD114-26 SNORD114-31 SNORD115-19 SNORD115-4 SNORD116-2 SNORD117 SNORD118 SNORD12C SNORD15A SNORD1C SNORD2 SNORD23 SNORD25 SNORD26 SNORD27 SNORD28 SNORD35B SNORD37 SNORD38A SNORD38B SNORD3D
SNORD3E SNORD42B SNORD43 SNORD45A SNORD46 SNORD48 SNORD49A SNORD53 SNORD53B SNORD55 SNORD58B SNORD60 SNORD82 SNORD84 SNORD88A SNORD88B SNORD93 SNORD95 SNORD96A SNRNP200 SNRNP27 SNRNP35 SNRNP40 SNRNP48 SNRNP70
SNRPA SNRPA1 SNRPA1-DT SNRPB SNRPB2 SNRPCP16 SNRPD1 SNRPD2 SNRPD3 SNRPE SNRPF SNRPF-DT SNRPG SNTB1 SNTB2 SNTG2 SNW1 SNX1 SNX10 SNX10-AS1 SNX11 SNX12 SNX13 SNX14 SNX15
SNX16 SNX17 SNX19 SNX2 SNX22 SNX25 SNX29 SNX3 SNX30 SNX30-DT SNX31 SNX32 SNX5 SNX6 SNX8 SOCS1 SOCS2 SOCS4 SOCS5 SOCS5P1 SOCS5P5 SOCS7 SOD2 SON SORBS1
SORBS2 SORBS3 SORCS1 SORCS3 SORL1 SORT1 SOS1 SOS2 SOX12 SOX13 SOX18 SOX2-OT SOX5 SOX5-AS1 SOX6 SOX7-AS1 SOX8 SOX9 SOX9-AS1 SP1 SP100 SP110 SP140 SP2 SP3
SP4 SP7 SP8 SPA17 SPACA3 SPACA6 SPAG1 SPAG17 SPAG4 SPAG5 SPAG6 SPAG9 SPAM1 SPANXN4 SPARC SPARCL1 SPART SPART-AS1 SPAST SPATA1 SPATA13 SPATA2 SPATA20 SPATA21 SPATA24
SPATA3 SPATA31B1P SPATA4 SPATA41 SPATA6 SPATA6L SPATC1L SPATS2L SPC25 SPCS1 SPCS2 SPCS3-AS1 SPDL1 SPDYA SPECC1 SPECC1P2 SPEF2 SPEG SPEN SPESP1 SPG11 SPG21 SPHK1 SPHK2 SPICE1
SPIDR SPIN2P1 SPIN3 SPINT2 SPIRE1 SPMAP2 SPMIP10 SPMIP11 SPNS2 SPNS3 SPO11 SPOCK1 SPON1 SPON2 SPOP SPOPL SPOUT1 SPPL2A SPPL2B SPR SPRED2 SPRED3 SPRING1 SPRR2F SPRTN
SPRY1 SPRY2 SPRY3 SPRY4 SPRYD3 SPRYD4 SPRYD7 SPRYD7P1 SPSB1 SPSB4 SPTAN1 SPTB SPTBN1 SPTBN4 SPTBN5 SPTLC1 SPTLC2 SPTY2D1 SPX SQLE SQOR SQSTM1 SRA1 SRBD1 SRC
SRCIN1 SRD5A1 SRD5A3 SREBF1 SREBF2 SREK1 SREK1IP1 SRFBP1 SRGAP1 SRGAP2 SRGAP3 SRGAP3-AS4 SRI SRM SRP14 SRP14-DT SRP54 SRP68 SRP72 SRP72P2 SRP9 SRPK2 SRPRA SRR SRRD
SRRM1 SRRM2 SRRM2-AS1 SRRM3 SRRM5 SRRT SRSF1 SRSF10 SRSF11 SRSF12 SRSF2 SRSF3 SRSF4 SRSF5 SRSF6 SRSF7 SRSF9 SS18 SS18L1 SS18L2 SSBP1 SSBP2 SSBP3 SSBP4 SSC5D
SSH1 SSH2 SSNA1 SSPN-AS1 SSR1P2 SSR2 SSR3 SSTR5 SSTR5-AS1 SSUH2 SSX2IP ST13 ST13P17 ST14 ST18 ST20 ST20-MTHFS ST3GAL1 ST3GAL3 ST3GAL4 ST3GAL5 ST3GAL6 ST6GAL1 ST6GAL2 ST6GALNAC1
ST6GALNAC2 ST6GALNAC3 ST6GALNAC5 ST7-AS1 ST7-AS2 ST7-OT4 ST7L ST8SIA1 ST8SIA2 ST8SIA4 ST8SIA5 ST8SIA5-DT STAB1 STAB2 STAC3 STAG1 STAG1-DT STAG3 STAG3L3 STAG3L5P STAM STAM-DT STAM2 STAMBP STAMBPL1
STAR STARD13 STARD13-AS STARD3 STARD3NL STARD4 STARD4-AS1 STARD6 STARD8 STAT1 STAT2 STAT3 STAT4-AS1 STAT5B STAU1 STAU2 STC1 STC2 STEEP1 STIL STIM1 STIM2 STIM2-AS1 STIP1 STK10
STK11 STK11IP STK17A STK17B STK24 STK25 STK26 STK3 STK31 STK32B STK33 STK33P1 STK35 STK36 STK38L STK4 STK4-DT STK40 STKLD1 STMN1 STMN2 STMN3 STMP1 STN1 STOM
STOML1 STOML3 STON2 STOX1 STOX2 STPG1 STPG3 STPG4 STRA6 STRA8 STRADA STRADB STRAP STRBP STRC STRIP1 STRIP2 STRN STRN3 STRN4 STT3A STT3A-AS1 STT3B STUB1 STX11
STX12 STX16 STX16-NPEPL1 STX17 STX18 STX18-AS1 STX1A STX2 STX5 STX5-DT STX6 STXBP1 STXBP2 STXBP3 STXBP4 STXBP5 STXBP5-AS1 STXBP6 STYK1 STYXL1 SUB1 SUCLA2 SUCLG1 SUCLG2 SUCLG2-DT
SUCNR1 SUCO SUFU SUGCT SUGCT-AS1 SUGP1 SUGT1 SUGT1-DT SUGT1P1 SUGT1P3 SUGT1P4-STRA6LP SUGT1P4-STRA6LP-CCDC180 SULF1 SULF2 SULT1A1 SULT1C2 SULT1C2P2 SULT2B1 SULT4A1 SULT6B1 SUMF2 SUMO2P16 SUMO3 SUN1 SUN2
SUN3 SUPT16H SUPT20H SUPT3H SUPT5H SUPT6H SUPT7L SUPV3L1 SURF4 SUSD1 SUSD4 SUSD5 SUV39H2 SUZ12 SVBP SVIL SVIL-AS1 SVIP SWI5 SWSAP1 SYCE2 SYCE3 SYCP2 SYDE2 SYF2
SYMPK SYN2 SYN3 SYNCRIP SYNE1 SYNE2 SYNGAP1 SYNGR3 SYNJ1 SYNJ2BP SYNJ2BP-COX16 SYNM SYNPO2 SYNPO2L SYNPR-AS1 SYNRG SYPL1 SYPL1P2 SYPL2 SYS1 SYS1-DBNDD2 SYT1 SYT11 SYT14 SYT17
SYT3 SYT5 SYT8 SYTL2 SYVN1 SZRD1 SZT2 TAB2 TAC4 TACC1 TACC2 TACC3 TACO1 TACR1-AS1 TACR3 TACR3-AS1 TADA2A TADA3 TAF12 TAF13 TAF15 TAF1A TAF1A-AS1 TAF1B TAF1C
TAF1D TAF2 TAF4 TAF4B TAF5L TAF6 TAF6L TAF7 TAF9 TAF9B TAFA1 TAFA2 TAFAZZIN TAGAP-AS1 TAGLN TAGLN3 TALDO1 TAMALIN TAMM41 TANC1 TANC2 TANGO6 TANK TAOK1 TAOK2
TAOK3 TAP1 TAPT1 TARBP1 TARDBP TARID TARM1 TARS1 TARS2 TARS3 TAS1R1 TAS2R1 TAS2R16 TAS2R3 TAS2R39 TAS2R62P TASOR2 TASP1 TAT TAT-AS1 TATDN1 TATDN2 TATDN3 TAX1BP1 TAX1BP1-AS1
TBC1D1 TBC1D10A TBC1D10B TBC1D12 TBC1D13 TBC1D14 TBC1D17 TBC1D19 TBC1D20 TBC1D23 TBC1D24 TBC1D25 TBC1D30 TBC1D31 TBC1D3P5 TBC1D4 TBC1D5 TBC1D8 TBC1D8-AS1 TBC1D8B TBC1D9 TBC1D9-AS1 TBC1D9B TBCA TBCB
TBCD TBCEL TBCK TBILA TBK1 TBKBP1 TBL1X TBL1XR1 TBL2 TBL3 TBP TBPL1 TBR1 TBX15 TBX18 TBX19 TBX20 TBX21 TBX3 TBX4 TBX5 TBX6 TBXT TCEA2 TCEAL3
TCEAL7 TCEAL9 TCEANC2 TCERG1 TCF12 TCF15 TCF19 TCF20 TCF21 TCF25 TCF3 TCF4 TCF7 TCF7L1 TCF7L2 TCFL5 TCHP TCIRG1 TCN2 TCOF1 TCP11 TCP11L2 TCP11X3P TDG TDP1
TDRD12 TDRD15 TDRD3 TDRD7 TDRKH TDRP TEAD1 TEAD2 TEAD3 TEC TECPR1 TECPR2 TECR TEDC1 TEDC2 TEDC2-AS1 TEF TEFM TEKT2 TEKT3 TEKT5 TELO2 TEMN3-AS1 TEN1 TEN1-CDK3
TENM2 TENM3 TENT4A TENT5A TENT5C TEP1 TEPSIN TERF1 TERF2 TERT TES TESC TESK1 TESK2 TET3 TEX10 TEX12 TEX14 TEX15 TEX2 TEX26-AS1 TEX261 TEX264 TEX30 TEX38
TEX41 TEX48 TEX54 TEX55 TEX9 TFAM TFAP2A TFAP2E-AS1 TFAP4 TFB1M TFB2M TFCP2 TFDP2 TFDP3 TFEB TFF3 TFG TFIP11 TFIP11-DT TFPI TFPT TFR2 TFRC TGFA TGFB1I1
TGFB3 TGFBI TGFBR1 TGFBR3 TGFBRAP1 TGIF1 TGIF2 TGIF2-RAB5IF TGM2 TGM3 TGM4 TGOLN2 THADA THAP1 THAP10 THAP12 THAP12P5 THAP2 THAP3 THAP3P1 THAP4 THAP5 THAP7-AS1 THAP8 THAP9
THAP9-AS1 THBS2 THBS3 THBS3-AS1 THBS4 THBS4-AS1 THEM5 THG1L THNSL1 THNSL2 THOC1 THOC5 THOC6 THOC7 THPO THRA THRAP3 THTPA THUMPD1 THUMPD2 THUMPD3 THUMPD3-AS1 THYN1 TIA1 TIAF1
TIAL1 TIAM1 TIAM2 TICRR TIE1 TIFA TIFAB TIGAR TIGD1 TIGD2 TIGD3 TIGD5 TIGD6 TIGD7 TILRLS TIMELESS TIMM10 TIMM13 TIMM17A TIMM21 TIMM22 TIMM23 TIMM29 TIMM44 TIMM50
TIMM8A TIMM8B TIMM9 TIMMDC1 TINAGL1 TINF2 TIPARP TIPE1 TIRAP TIRAP-AS1 TJAP1 TJP1 TJP2 TK2 TKFC TKT TLCD1 TLCD3A TLCD3B TLCD4 TLCD4-RWDD3 TLE1 TLE2 TLE3 TLE4
TLE6 TLK1 TLK2 TLL1 TLN1 TLN2 TLN2-AS2 TLNRD1 TLR1 TLR4 TLR6 TLX1 TLX3 TM2D1 TM2D2 TM2D3 TM4SF1 TM4SF1-AS1 TM4SF19 TM4SF19-AS1 TM4SF4 TM6SF1 TM7SF3 TM9SF2 TM9SF4
TMBIM1 TMBIM4 TMBIM6 TMC1 TMC4 TMC5 TMC6 TMC7 TMCC1 TMCC3 TMCO4 TMED1 TMED10 TMED2 TMED4 TMED5 TMED7 TMED7-TICAM2 TMED9 TMEFF1 TMEFF2 TMEM100 TMEM101 TMEM105 TMEM106B
TMEM106C TMEM107 TMEM108 TMEM109 TMEM11 TMEM11-DT TMEM114 TMEM116 TMEM117 TMEM119 TMEM120A TMEM120B TMEM123 TMEM123-DT TMEM126B TMEM128 TMEM131L TMEM134 TMEM135 TMEM138 TMEM139 TMEM141 TMEM147 TMEM147-AS1 TMEM14B
TMEM150C TMEM154 TMEM160 TMEM161B TMEM161B-DT TMEM165 TMEM167A TMEM167B TMEM168 TMEM169 TMEM17 TMEM170A TMEM171 TMEM175 TMEM177 TMEM178A TMEM178B TMEM179B TMEM18 TMEM181 TMEM182 TMEM183AP4 TMEM183AP5 TMEM183AP6 TMEM184C
TMEM185A TMEM198B TMEM200A TMEM200B TMEM200C TMEM204 TMEM208 TMEM209 TMEM212 TMEM214 TMEM216 TMEM217 TMEM218 TMEM219 TMEM220 TMEM222 TMEM225B TMEM229B TMEM230 TMEM231 TMEM232 TMEM234 TMEM237 TMEM242 TMEM243
TMEM246-AS1 TMEM248 TMEM25 TMEM252 TMEM252-DT TMEM254 TMEM255B TMEM256P2 TMEM259 TMEM260 TMEM263 TMEM265 TMEM266 TMEM267 TMEM269 TMEM273 TMEM274P TMEM275 TMEM277P TMEM33 TMEM35B TMEM38B TMEM39A TMEM39B TMEM40
TMEM41A TMEM41B TMEM42 TMEM44 TMEM45A TMEM45B TMEM50A TMEM50B TMEM51 TMEM51-AS1 TMEM51-AS2 TMEM52 TMEM59 TMEM59L TMEM60 TMEM62 TMEM63A TMEM65 TMEM67 TMEM68 TMEM69 TMEM70 TMEM71 TMEM74B TMEM80
TMEM86A TMEM87A TMEM8B TMEM91 TMEM94 TMEM97 TMEM9B TMF1 TMIGD1 TMOD1 TMOD2 TMOD4 TMPO TMPRSS3 TMPRSS4 TMPRSS7 TMSB15B TMSB4XP4 TMT1A TMT1B TMTC1 TMTC2 TMTC3 TMUB1 TMUB2
TMX1 TMX3 TMX4 TNC TNF TNFAIP1 TNFAIP2 TNFAIP3 TNFRSF10B TNFRSF10C TNFRSF14 TNFRSF17 TNFRSF19 TNFRSF21 TNFRSF8 TNFRSF9 TNFSF12 TNFSF12-TNFSF13 TNFSF15 TNFSF4 TNIK TNIP1 TNK2 TNKS TNKS2
TNKS2-DT TNNC2 TNNI1 TNNT1 TNNT2 TNNT3 TNPO1 TNPO2 TNPO3 TNRC18 TNRC6A TNRC6B TNRC6C TNS1 TNS2 TNS2-AS1 TNS3 TOB1 TOB1-AS1 TOB2 TOE1 TOGARAM2 TOLLIP TOM1 TOM1L1
TOM1L2 TOMM20 TOMM40 TOMM5 TOMM6 TOMM7 TOMM70 TOP1 TOP1MT TOP2A TOP3A TOP3B TOPBP1 TOR1A TOR1AIP1 TOR2A TOR3A TOX2 TP53 TP53I11 TP53I13 TP53I3 TP53INP1 TP53INP2 TP53RK
TP53TG1 TP53TG5 TP63 TPCN1 TPD52 TPGS1 TPGS2 TPH2 TPI1P2 TPK1 TPM1 TPM2 TPO TPP2 TPRA1 TPRG1 TPRKB TPRKBP1 TPRKBP2 TPRX1 TPST1 TPST2 TPT1 TPT1P3 TPT1P5
TRA2A TRA2B TRAC TRAF2 TRAF3 TRAF3IP2 TRAF3IP2-AS1 TRAF4 TRAF5 TRAF6 TRAF7 TRAFD1 TRAJ1 TRAJ17 TRAJ23 TRAJ24 TRAJ27 TRAJ28 TRAJ29 TRAJ35 TRAJ38 TRAJ5 TRAK1 TRAK2 TRAM1
TRAP1 TRAPPC10 TRAPPC11 TRAPPC12 TRAPPC13 TRAPPC14 TRAPPC2 TRAPPC2B TRAPPC3 TRAPPC4 TRAPPC5 TRAPPC6A TRAPPC6B TRAPPC8 TRAPPC9 TRAV1-2 TRAV14DV4 TRAV31 TRAV36DV7 TRAV41 TRAV6 TRAV9-1 TRBC2 TRBV10-1 TRBV11-1
TRBV11-3 TRBV12-2 TRBV13 TRBV14 TRBV23OR9-2 TRBV27 TRBV28 TRBV3-1 TRBV5-1 TRBV5-5 TRBV6-1 TRBV6-6 TRBV8-1 TRD-AS1 TRDMT1 TREX1 TREX2 TRG-AS1 TRGV3 TRGV7 TRGV9 TRHDE TRIAP1 TRIB3 TRIL
TRIM16 TRIM16L TRIM2 TRIM22 TRIM23 TRIM27 TRIM29 TRIM31 TRIM32 TRIM33 TRIM35 TRIM36 TRIM37 TRIM38 TRIM39 TRIM4 TRIM41 TRIM44 TRIM45 TRIM47 TRIM5 TRIM51 TRIM52 TRIM54 TRIM59
TRIM59-IFT80 TRIM6 TRIM62 TRIM72 TRIM9 TRIO TRIOBP TRIP11 TRIP12 TRIP13 TRIP4 TRIT1 TRMO TRMT1 TRMT10C TRMT11 TRMT112 TRMT13 TRMT44 TRMT5 TRMT6 TRMT61B TRMT9B TRNAU1AP TRNP1
TRNT1 TRPA1 TRPC1 TRPC2 TRPC4AP TRPC6 TRPC6P5 TRPC6P7 TRPC6P9 TRPM1 TRPM3 TRPM4 TRPM8 TRPS1 TRPT1 TRPV2 TRPV4 TRPV6 TRUB1 TRUB2 TSACC TSC1 TSC2 TSC22D1 TSC22D2
TSC22D3 TSC22D4 TSEN15 TSEN2 TSEN34 TSEN54 TSFM TSGA10 TSGA10IP TSHR TSHZ1 TSHZ2 TSKU TSKU-AS1 TSLIG1 TSLIG2 TSLIG3B TSLIG3C TSNARE1 TSNAX TSNAX-DISC1 TSNAX-DT TSPAN1 TSPAN11 TSPAN12
TSPAN15 TSPAN16 TSPAN18 TSPAN3 TSPAN31 TSPAN32 TSPAN4 TSPAN5 TSPAN6 TSPAN8 TSPOAP1 TSPOAP1-AS1 TSPY26P TSR3 TSSC4 TSSK3 TSTD2 TTC12 TTC12-DT TTC14 TTC14-DT TTC17 TTC19 TTC23 TTC23-AS1
TTC24 TTC27 TTC28 TTC3 TTC31 TTC32 TTC33 TTC36 TTC36-AS1 TTC39A TTC39C TTC39C-AS1 TTC39CP1 TTC4 TTC41P TTC5 TTC7A TTC7B TTC7B-AS1 TTC8 TTC9 TTC9-DT TTC9C TTF1 TTF2
TTI1 TTI2 TTK TTL TTLL11 TTLL12 TTLL13 TTLL3 TTLL4 TTLL5 TTLL7 TTLL9 TTN TTPA TTPAL TTYH1 TTYH2 TTYH3 TUB TUBA1A TUBA1B TUBA1C TUBA3FP TUBA3GP TUBA4A
TUBB1 TUBB3 TUBB6 TUBB8P1 TUBBP9 TUBE1 TUBG1 TUBGCP6 TUFM TUFT1 TUG1 TULP1 TULP2 TULP4 TUSC1 TUSC2 TUT4 TUT7 TVP23A TVP23B TVP23CP1 TWF1 TWNK TWSG1 TWSG1-DT
TXLNA TXLNB TXN2 TXNDC11 TXNDC12 TXNDC12-AS1 TXNDC17 TXNDC9 TXNIP TXNL1 TXNL4A TXNL4B TXNRD1 TXNRD2 TYK2 TYMS TYRO3 TYSND1 TYW1 TYW1B TYW3 TYW5 TZMP1 U2AF1L4 U2AF2
U2SURP U2SURP-AS1 U2SURPP1 U6 UACA UAP1 UBA2 UBA5 UBA52 UBA52P9 UBA6-DT UBA7 UBAC1 UBALD1 UBALD2 UBAP1L UBAP2 UBAP2L UBB UBBP4 UBC UBE2B UBE2C UBE2D2 UBE2D3
UBE2D4 UBE2E1 UBE2E3 UBE2F UBE2F-SCLY UBE2FP3 UBE2G2 UBE2H UBE2I UBE2J1 UBE2J2 UBE2K UBE2L6 UBE2N UBE2O UBE2Q1 UBE2R2 UBE2S UBE2T UBE2U UBE2V1 UBE2V1P4 UBE2V2P4 UBE2W UBE2Z
UBE3A UBE3B UBE3C UBE3D UBE4A UBE4B UBFD1 UBIAD1 UBL5P4 UBL7 UBL7-DT UBLCP1 UBN1 UBN2 UBOX5 UBP1 UBQLN1 UBQLN1-AS1 UBR3 UBR4 UBR5 UBTF UBXN10 UBXN11 UBXN2A
UBXN4 UBXN6 UBXN7 UCHL1 UCK2 UCKL1 UCN UCN2 UCP2 UCP3 UEVLD UFC1 UFD1 UFL1 UFSP2 UGCG UGDH UGGT1 UGP2 UGT1A11P UGT1A4 UGT2B28 UGT8 UHRF1 UHRF2
UICLM UIMC1 ULBP1 ULBP2 ULBP3 ULK1 ULK3 ULK4 UMAD1 UMODL1 UNC119 UNC13D UNC50 UNC80 UNK UNKL UNKL-AS1 UPF2 UPF3B UPP2 UQCC1 UQCC2 UQCC3 UQCC4 UQCC6
UQCR11 UQCRB UQCRB-AS1 UQCRC2 UQCRC2P1 UQCRH UQCRHP4 UQCRQ URGCP URM1 UROD UROS USE1 USF1 USH1C USH2A-AS2 USO1 USP1 USP11 USP12 USP13 USP14 USP15 USP16 USP19
USP2 USP2-AS1 USP21 USP22 USP24 USP25 USP28 USP3 USP3-AS1 USP30 USP31 USP32 USP32P1 USP33 USP34 USP36 USP37 USP38 USP39 USP4 USP40 USP42 USP45 USP46 USP46-DT
USP47 USP48 USP49 USP54 USP7 USP7-AS1 USP7P1 USP9X USPL1 UST UTP11 UTP15 UTP18 UTP3 UTP4 UTP6 UTRN UTS2 UTS2B UVRAG UVSSA UXS1 VAC14 VAMP2 VAMP3
VAMP8 VANGL1 VANGL2 VAPA VAPB VARS1 VARS2 VASH2 VASP VAT1 Vault VAV2 VAV3 VAV3-AS1 VAX2 VBP1 VCAM1 VCAN VCL VCP VCPKMT VDAC1 VDAC1P13 VDAC2 VDAC3
VDR VEPH1 VEZF1 VEZT VGF VGLL4 VHL VIM VIM-AS1 VIP VIPAS39 VIPR1 VIRMA VIRMA-DT VKORC1 VKORC1L1 VLDLR-AS1 VMA12 VMA21 VMA22 VMO1 VMP1 VN1R104P VN1R108P VN1R18P
VN1R28P VN1R96P VPREB3 VPS11 VPS13A VPS13B VPS13B-DT VPS13C VPS13D VPS25 VPS26B VPS26BP1 VPS26C VPS28 VPS29 VPS33A VPS33B VPS33B-DT VPS35 VPS35L VPS37A VPS37B VPS37D VPS41 VPS45
VPS4A VPS4B VPS50 VPS51 VPS51P1 VPS52 VPS54 VPS72 VPS8 VRK3 VSIG1 VSIG10 VSIR VSTM2A-OT1 VSTM2L VSTM5 VTA1 VTCN1 VTI1A VTI1B VTN VTRNA1-2 VWA3A VWA3B VWA5A
VWA5B2 VWA8 VWA8-AS1 VWF VXN WAC WARS1 WARS1P1 WARS2 WARS2-AS1 WASF1 WASF2 WASF3 WASHC4 WASHC5 WASL WASL-DT WBP1 WBP11 WBP2 WBP2P1 WBP4 WDCP WDFY2 WDFY3
WDFY3-AS2 WDHD1 WDPCP WDR1 WDR11 WDR11-DT WDR13 WDR19 WDR20 WDR24 WDR25 WDR26 WDR27 WDR3 WDR31 WDR33 WDR35 WDR35-DT WDR36 WDR41 WDR43 WDR44 WDR46 WDR48 WDR49
WDR54 WDR55 WDR59 WDR5B-DT WDR6 WDR62 WDR70 WDR73 WDR74 WDR75 WDR76 WDR77 WDR81 WDR82 WDR83 WDR83OS WDR87BP WDR89 WDR90 WDR93 WDSUB1 WDTC1 WEE1 WEE2-AS1 WFDC10A
WFDC11 WFDC2 WFDC21P WFDC3 WFIKKN1 WFS1 WHAMM WHR1 WHRN WIF1 WIPF2 WIPF3 WIPI1 WIPI2 WIZ WLS WNK1 WNK2 WNT16 WNT2B WNT4 WNT5A WNT5B WNT6 WNT7B
WRAP53 WRN WSB1 WSB2 WSCD1 WSPAR WTAP WTIP WWC1 WWC2 WWC2-AS1 WWOX WWP1 WWP2 WWTR1 WWTR1-AS1 XAF1 XIRP2 XKR4 XKR7 XNDC1N XPA XPC XPNPEP1 XPNPEP3
XPO1 XPO4 XPO5 XPO6 XPO7 XPOT XRCC1 XRCC2 XRCC3 XRCC4 XRCC5 XRCC6 XRN2 XTBD1 XTBD1P3 XXYLT1 XYLT1 YAE1 YAE1-DT YAF2 YAP1 YAP1-DT YARS1 YARS2 YBX1
YBX3 YEATS2 YEATS4 YES1 YIF1A YIF1B YIPF2 YIPF3 YIPF5 YIPF6 YIPF7 YJU2 YJU2B YKT6 YLPM1 YME1L1 YPEL4 YPEL5 YRDCP3 YTHDC1 YTHDC2 YTHDF2 YTHDF3 YWHAB YWHAE
YWHAH YWHAQ YWHAZ YY1 YY1AP1 Y_RNA Z82214.1 Z82244.2 Z83851.2 Z93241.1 Z95114.4 Z97200.1 Z97205.1 Z97205.2 Z98747.1 Z98749.1 Z98752.1 Z98752.4 Z98949.3 Z99943.1 ZACN ZAR1L ZBBX ZBED11 ZBED3
ZBED3-AS1 ZBED4 ZBED5 ZBED5-AS1 ZBED6 ZBED8 ZBED8L ZBTB1 ZBTB10 ZBTB11 ZBTB11-AS1 ZBTB14 ZBTB17 ZBTB18 ZBTB2 ZBTB20 ZBTB21 ZBTB22 ZBTB25 ZBTB3 ZBTB32 ZBTB34 ZBTB35 ZBTB37 ZBTB38
ZBTB39 ZBTB4 ZBTB40 ZBTB43 ZBTB45 ZBTB5 ZBTB6 ZBTB7B ZBTB8A ZBTB8B ZBTB9 ZC2HC1A ZC2HC1C ZC3H10 ZC3H11A ZC3H12C ZC3H12D ZC3H13 ZC3H14 ZC3H15 ZC3H18 ZC3H6 ZC3H7A ZC3HAV1 ZC3HAV1L
ZC3HC1 ZCCHC17 ZCCHC2 ZCCHC24 ZCCHC4 ZCCHC7 ZCCHC8 ZCCHC9 ZCWPW1 ZCWPW2 ZDBF2 ZDHHC12 ZDHHC13 ZDHHC14 ZDHHC2 ZDHHC20 ZDHHC21 ZDHHC24 ZDHHC3 ZDHHC4 ZDHHC5 ZDHHC6 ZDHHC7 ZDHHC8 ZDHHC9
ZEB1 ZEB2 ZEB2P1 ZFAND2A ZFAND2B ZFAND3 ZFAND3-DT ZFAND5 ZFAND6 ZFAS1 ZFAT ZFC3H1 ZFHX3 ZFHX3-AS1 ZFHX4 ZFHX4-AS1 ZFP14 ZFP28-DT ZFP30 ZFP36 ZFP36L2 ZFP37 ZFP62 ZFP64 ZFP69
ZFP69B ZFP82 ZFP90 ZFP91 ZFPL1 ZFYVE1 ZFYVE16 ZFYVE21 ZFYVE26 ZFYVE27 ZFYVE28 ZFYVE9 ZGPAT ZGRF1 ZHX1 ZHX1-C8orf76 ZHX2 ZHX3 ZIC1 ZIC3 ZIC4 ZIC5 ZIK1 ZIM2 ZIM2-AS1
ZKSCAN2 ZKSCAN4 ZKSCAN7 ZKSCAN8 ZKSCAN8P2 ZMAT2 ZMAT4 ZMAT5 ZMIZ1 ZMIZ1-AS1 ZMIZ2 ZMPSTE24 ZMYM1 ZMYM2 ZMYM3 ZMYM4 ZMYM4-AS1 ZMYM6 ZMYND10 ZMYND11 ZMYND12 ZMYND19 ZMYND8 ZNF10 ZNF106
ZNF114 ZNF12 ZNF132 ZNF133 ZNF134 ZNF135 ZNF138 ZNF140 ZNF141 ZNF142 ZNF146 ZNF148 ZNF155 ZNF160 ZNF165 ZNF17 ZNF174 ZNF18 ZNF180 ZNF184 ZNF19 ZNF2 ZNF200 ZNF202 ZNF205
ZNF207 ZNF211 ZNF212 ZNF213 ZNF213-AS1 ZNF214 ZNF217 ZNF219 ZNF222 ZNF223 ZNF224 ZNF225 ZNF225-AS1 ZNF226 ZNF227 ZNF23 ZNF230-DT ZNF232 ZNF232-AS1 ZNF233 ZNF234 ZNF235 ZNF236 ZNF239 ZNF24
ZNF252P-AS1 ZNF254 ZNF26 ZNF260 ZNF263 ZNF266 ZNF267 ZNF268 ZNF271P ZNF273 ZNF274 ZNF28 ZNF280C ZNF282 ZNF283 ZNF286A ZNF286B ZNF287 ZNF296 ZNF3 ZNF302 ZNF317 ZNF320 ZNF321P ZNF331
ZNF334 ZNF335 ZNF337-AS1 ZNF33A ZNF33B ZNF341 ZNF341-AS1 ZNF343 ZNF345 ZNF367 ZNF37A ZNF37BP ZNF382 ZNF383 ZNF384 ZNF385A ZNF385B ZNF385C ZNF385D-AS2 ZNF391 ZNF394 ZNF395 ZNF396 ZNF397 ZNF398
ZNF407 ZNF407-AS1 ZNF408 ZNF410 ZNF416 ZNF418 ZNF419 ZNF420 ZNF423 ZNF425 ZNF428 ZNF43 ZNF431 ZNF432 ZNF436 ZNF436-AS1 ZNF440 ZNF444 ZNF445 ZNF446 ZNF45 ZNF451 ZNF460 ZNF460-AS1 ZNF461
ZNF462 ZNF467 ZNF468 ZNF469 ZNF470 ZNF470-DT ZNF473 ZNF473CR ZNF48 ZNF485 ZNF497 ZNF501 ZNF502 ZNF503-AS1 ZNF506 ZNF507 ZNF510 ZNF514 ZNF516 ZNF518A ZNF521 ZNF524 ZNF525 ZNF526 ZNF528
ZNF528-AS1 ZNF529 ZNF530 ZNF532 ZNF536 ZNF540 ZNF544 ZNF546 ZNF547 ZNF548 ZNF565 ZNF566 ZNF566-AS1 ZNF567 ZNF568 ZNF569 ZNF56P ZNF570 ZNF571 ZNF571-AS1 ZNF572 ZNF573 ZNF576 ZNF577 ZNF580
ZNF581 ZNF582 ZNF582-DT ZNF583 ZNF584 ZNF585B ZNF586 ZNF587B ZNF592 ZNF593 ZNF595 ZNF597 ZNF598 ZNF606 ZNF606-AS1 ZNF607 ZNF608 ZNF609 ZNF613 ZNF614 ZNF616 ZNF618 ZNF619 ZNF621 ZNF623
ZNF624 ZNF626 ZNF627 ZNF628 ZNF629 ZNF638 ZNF639 ZNF641 ZNF644 ZNF646 ZNF649 ZNF649-AS1 ZNF652 ZNF654 ZNF655 ZNF66 ZNF660 ZNF664 ZNF667 ZNF668 ZNF669 ZNF670 ZNF670-ZNF695 ZNF672 ZNF677
ZNF678 ZNF680 ZNF681 ZNF682 ZNF684 ZNF688 ZNF689 ZNF691 ZNF691-DT ZNF692 ZNF695 ZNF696 ZNF697 ZNF7 ZNF700 ZNF701 ZNF702P ZNF704 ZNF705A ZNF706 ZNF709 ZNF711 ZNF713 ZNF714 ZNF718
ZNF721 ZNF724 ZNF726 ZNF732 ZNF736 ZNF740 ZNF747 ZNF75A ZNF75D ZNF76 ZNF761 ZNF764 ZNF765 ZNF766 ZNF77 ZNF770 ZNF771 ZNF772 ZNF774 ZNF775 ZNF775-AS1 ZNF776 ZNF780A ZNF780B ZNF781
ZNF784 ZNF785 ZNF786 ZNF787 ZNF79 ZNF790 ZNF790-AS1 ZNF793 ZNF793-AS1 ZNF8 ZNF8-ERVK3-1 ZNF800 ZNF804B ZNF805 ZNF816 ZNF816-ZNF321P ZNF821 ZNF827 ZNF829 ZNF83 ZNF830 ZNF837 ZNF839 ZNF84 ZNF841
ZNF845 ZNF850 ZNF850-DT ZNF852 ZNF860 ZNF861P ZNF862 ZNF875 ZNF876P ZNF879 ZNF892 ZNF92 ZNF93 ZNF969P ZNFX1 ZNG1E ZNG1F ZNHIT1 ZNHIT6 ZNNT1 ZNRD2 ZNRF2 ZNRF3 ZNRF4 ZP3
ZPBP ZPLD2P ZPR1 ZRANB2 ZRANB2-DT ZRANB3 ZRSR2 ZRSR2P1 ZSCAN12 ZSCAN16 ZSCAN16-AS1 ZSCAN18 ZSCAN2 ZSCAN20 ZSCAN21 ZSCAN22 ZSCAN23 ZSCAN25 ZSCAN26 ZSCAN29 ZSCAN30 ZSCAN32 ZSCAN5A ZSCAN5A-AS1 ZSCAN5C
ZSWIM1 ZSWIM3 ZSWIM4 ZSWIM7 ZSWIM8 ZSWIM9 ZWILCH ZXDC ZYX ZZEF1 ZZZ3
